Gps2
Mus musculus, miEAA, TransmiR Transcription factors precursor

microRNAs (2):
- mmu-mir-101c
- mmu-mir-6236
